Compound: Dyrk1A-IN-3
Species: Homo sapiens
Database: Probes & Drugs

Targets (5):
- DYRK1B (dual specificity tyrosine phosphorylation regulated kinase 1B): cellular pActivity 6.5
- CLK2 (CDC like kinase 2): cellular pActivity 6.57
- CLK1 (CDC like kinase 1): cellular pActivity 6.9
- CLK4 (CDC like kinase 4): cellular pActivity 7.04
- DYRK1A (dual specificity tyrosine phosphorylation regulated kinase 1A): biochemical pActivity 7.12; cellular pActivity 6.36
